Organism: Mus musculus
Source: SMPDB, Enrichment Map gene sets
Note: members projected from human orthologs

Genes (9):
- Ca1 (carbonic anhydrase 1)
- Atp4a (ATPase, H+/K+ exchanging, gastric, alpha polypeptide)
- Hrh2 (histamine receptor H2)
- Atp4b (ATPase, H+/K+ exchanging, beta polypeptide)
- Chrm3 (cholinergic receptor, muscarinic 3, cardiac)
- Cckbr (cholecystokinin B receptor)
- Sst (somatostatin)
- Gast (gastrin)
- Sstr4 (somatostatin receptor 4)

Pathway: Ranitidine Action Pathway
Identifier: SMP0000230
